# quinone biosynthetic process

Organism: Dictyostelium discoideum
Source: Gene Ontology annotations
Aspect: biological process
Evidence codes: IEA electronic annotation

The chemical reactions and pathways resulting in the formation of quinone.

Genes annotated directly (1):
- coq1 (hexaprenyl pyrophosphate synthetase): involved in, IEA

Further genes annotated to more specific terms (13):
- coq2 (4-hydroxybenzoate nonaprenyltransferase)
- coq6 (hypothetical protein)
- ndufa9 (NADH dehydrogenase [ubiquinone] 1 alpha subcomplex subunit 9, mitochondrial)
- coq4 (coenzyme Q biosynthesis protein)
- DDB_G0286673 (hypothetical protein)
- coq9 (ubiquinone biosynthesis protein)
- abkA (ABC1 family protein kinase)
- DDB_G0289897 (hypothetical protein)
- coq5 (ubiE/COQ5 methyltransferase family protein)
- DDB_G0289895 (hypothetical protein)
- DDB_G0288729 (zinc-containing alcohol dehydrogenase)
- coq7 (ubiquinone biosynthesis protein)
- coq3 (3,4-dihydroxy-5-hexaprenylbenzoate methyltransferase)

Identifier: GO:1901663
Synonyms: quinone anabolism; quinone biosynthesis; quinone formation; quinone synthesis
Parent terms: is a ketone biosynthetic process; is a quinone metabolic process
Child terms with annotated genes: ubiquinone biosynthetic process (14)
